# clathrin heavy chain binding

Organism: Homo sapiens
Source: miEAA, miRPathDB GO Molecular function mature

microRNAs (2):
hsa-miR-205-5p, hsa-miR-140-5p
